Gene list: Eisenmenger syndrome
Species: Homo sapiens
Database: Enrichr library Rare Diseases GeneRIF ARCHS4 Predictions
Set type: genes associated with a disease
Resource: https://www.ncbi.nlm.nih.gov/gene/about-generif

Genes (199):
A2M, ABI3BP, ABLIM3, ACTN2, ACVRL1, ADCY5, ADGRD1, AHNAK, AKAP13, ALPK2, ANKRD1, ANO6, ANXA11, ARHGAP31, ARHGEF12, ATP2B4, BMP10, C7, CACNA1C, CALCOCO1, CALHM5, CASQ2, CAST, CCN2, CD93,
CDH5, CEMIP2, CFLAR, COL4A2, COX7A1, CRIM1, CTDSP1, CYBRD1, DAB2, DDR2, DENND5A, DES, DKK3, DLC1, DYSF, ECE1, EFEMP2, EHD2, ENG, EPAS1, FAM13B, FBN1, FN1, FNDC3B, FOSL2,
FRY, FSTL1, FZD4, GASK1B, GNAI2, GNS, GRK5, GSN, H6PD, HEG1, HIPK3, HRC, HSPB7, HSPG2, HTRA1, IGF2R, IL13RA1, IL6ST, ITGA7, ITGAV, ITGB1, JAK1, JCAD, KANK2, KCNIP2,
KHNYN, KIF13A, KIF1C, KLF9, LAMA2, LAMA4, LAMB1, LAMB2, LAMC1, LATS2, LDB3, LIMS2, LMO7, LPP, LRP1, LRP10, LRRC32, LTBP2, MACF1, MAP3K3, MAP7D1, MAPKAPK2, MEF2A, MFN2, MICAL2,
MRAS, MXRA7, MYBPC3, MYH6, MYH9, MYL2, MYL4, MYL7, MYL9, MYLK3, MYOCD, MYOM1, MYOM2, MYOZ2, MYZAP, NDST1, NEBL, NEK7, NFAT5, NIBAN1, NID1, NOTCH2, NPPA, NRAP, OSMR,
PACS1, PALLD, PALM2AKAP2, PAM, PARVA, PCNX1, PDE1C, PDE4DIP, PDGFRB, PDLIM5, PECAM1, PGM5, PICALM, PLN, PLXND1, POPDC2, PPFIBP1, PPP1R12B, PPP1R12C, PRKACA, PTPRB, PTPRM, RBMS1, RHOQ, RPS6KA2,
RPS6KA3, RYR2, SAMD4A, SASH1, SBK3, SCN5A, SEC23A, SH3PXD2A, SKI, SLC12A4, SLC4A3, SLC8A1, SNX18, SORBS1, SPTBN1, STRN, SUN2, SVIL, SYNE1, SYNPO, TACC1, TAGLN, TBC1D2B, TBX5, TECPR2,
TEP1, TGFBR2, TGOLN2, TIMP2, TLN1, TMBIM1, TMEM127, TMTC1, TNS1, TNS2, TNXB, TOM1L2, TRIM63, TRIM8, TSPAN9, UNC45B, UTRN, VPS13D, VWF, WDFY3, WDTC1, XIRP1, ZBTB4, ZBTB47
